tetrahydrofolylpolyglutamate synthase activity
Rattus norvegicus, Gene Ontology annotations

Catalysis of the reaction: ATP + tetrahydrofolyl-(Glu)(n) + L-glutamate = ADP + phosphate + tetrahydrofolyl-(Glu)(n+1).

Identifier: GO:0004326
Synonyms: folylpolyglutamate synthase activity
Parent terms: is a acid-amino acid ligase activity
Aspect: molecular function
Evidence codes: IDA direct assay; IEA electronic annotation; ISO sequence orthology

Genes annotated directly (1):
- Fpgs (folylpolyglutamate synthase): enables, IDA PMID:6892914; IEA; ISO
